Organism: Mus musculus
Source: miEAA, GO Annotations indirect mature

microRNAs (25):
- mmu-let-7b-5p
- mmu-miR-1192
- mmu-miR-127-3p
- mmu-miR-129-1-3p
- mmu-miR-129-2-3p
- mmu-miR-129-5p
- mmu-miR-1896
- mmu-miR-301b-3p
- mmu-miR-3064-5p
- mmu-miR-3085-3p
- mmu-miR-3097-3p
- mmu-miR-329-3p
- mmu-miR-335-3p
- mmu-miR-3473c
- mmu-miR-3473d
- mmu-miR-362-3p
- mmu-miR-466g
- mmu-miR-466q
- mmu-miR-495-3p
- mmu-miR-5101
- mmu-miR-672-5p
- mmu-miR-674-5p
- mmu-miR-717
- mmu-miR-883a-3p
- mmu-miR-883b-3p

microRNA set: attachment of spindle microtubules to kinetochore (GO:0008608)
